# symbiont-mediated suppression of host T-cell mediated immune response

Organism: Candida albicans SC5314
Source: Gene Ontology annotations
Aspect: biological process
Evidence codes: IDA direct assay

A process by which a symbiont interferes with, inhibits or disrupts the normal execution of the T-cell mediated immune response of the host organism. The host is defined as the larger of the organisms involved in a symbiotic interaction.

Genes annotated directly (1):
- PRA1 (Pra1p): acts upstream of or within, IDA PMID:28553273

Identifier: GO:0052085
Synonyms: down regulation by symbiont of host T-cell mediated immune response; down-regulation by symbiont of host T-cell mediated immune response; downregulation by symbiont of host T-cell mediated immune response; negative regulation by symbiont of host T-cell mediated immune response; suppression by symbiont of host T-cell mediated immune response; suppression of host T-cell mediated immune response
Parent terms: is a symbiont-mediated suppression of host adaptive immune response; is a symbiont-mediated perturbation of host T-cell mediated immune response
